# Conventional (Clear Cell) Renal Cell Carcinoma

Organism: Homo sapiens
Source: Enrichr library DisGeNET
Set type: genes associated with a disease
Resource: https://www.disgenet.org

Genes (630):
KEAP1, CXCL12, PECAM1, MAPK7, MIR221, DLL4, EPHA1, MIR206, EGLN2, LDHB, APOBEC3B, TGFA, CIB1, LARP6, POLR2A, SLC16A3, SCARB1, MTRR, PPM1D, PDZD2, PKMYT1, NCF2, MIR210, ADIPOQ, IRF5,
IL2, TXNDC5, LDLR, FLT4, S100A11, FH, AMOT, SLC2A1, SLC3A2, IQCJ-SCHIP1, LRRK2, CARD11, FOXO1, FMN2, NT5E, MAPK8, GDE1, COL18A1, MIR30A, B2M, TSPAN7, ADIPOR1, CALM3, LGALS8, UBIAD1,
MIR27A, SLC1A5, PTEN, MLLT10, RCHY1, PSEN1, MIR122, ROCK1, MIR429, TIMP2, TRBV20OR9-2, CD70, CADM4, HILPDA, PHC1, ZNF765, TMEM213, MIR1290, KDM5C, ADAMTS18, CIAPIN1, PYCARD, FLT1, JAG1, BCL2L1,
SQSTM1, NUCB2, RHEB, PGF, IFNA2, KLF8, HSPB1, IGF1R, LRP2, TET2, GAS1, MIR224, KRT19, PLG, FOXO3, BRD3, MMRN1, CSF1R, NPTX2, LRP1B, GATA2, PLAC8, LPCAT1, MIR34A, MIR183,
GATA3, RIOK2, MSH2, CSMD3, CRADD, NDRG1, AHNAK, KMT2B, PTTG1, M6PR, HNF4A, PRCC, SLCO6A1, TNFRSF1A, PIK3CA, DELEC1, ATM, ELOA, MIR143, STAT3, TAGLN2, CASP2, NDRG2, MSGN1, MYL12A,
CLDN8, TNF, MLH1, MUC1, LSAMP, EZH2, RYR1, NRP2, TGFBI, IL24, DAG1, LRPAP1, LMAN2L, CLTRN, SHANK1, SFRP2, HNF1A, MALAT1, SNORD14C, TP53, TGFB1, CDKN2A, MIR182, CDKN2B, OR4C13,
CLDN7, PCNA, LAT, MIR30C2, THBS1, SLC5A3, MTHFR, MAP1LC3B, CCNA2, VEGFA, RASSF5, VCAM1, SLC1A3, PLK1, FOXM1, GRP, INTS1, SLC43A1, MAP3K8, SAGE1, SYNE2, GLIS3, TPX2, APRT, SNORD14E,
HSPB2, TERT, CUL7, CDK15, EDN1, MIR383, ELOB, MMP2, SPTBN4, SATB1, MIR30C1, STC1, MIR106B, PAK1, ENO1, MIR17, MAD2L1, CMTM4, OCLN, HGF, TRPM3, IL1B, MIR185, TIMD4, CD82,
NF2, MMP14, ZNF354A, HLA-A, IL13RA2, HOXC11, PTENP1, MMP1, PDXDC1, PCLAF, KLRC1, CUL2, PTHLH, KRT8, DEFB1, RNF139, MYC, PPIA, MIR149, VCAN, PTK2, SNORD14B, YAP1, BTG3, CCND1,
CDCP1, IFNB1, FLOT1, ZNF804A, ATP6V0A4, ERBB4, CEBPB, FHIT, KLF5, NOX4, XRCC1, GRIA4, HNRNPA2B1, CXCL8, BMPR1B, CXCR4, HOXA11, GSTM1, PAK4, PRKN, MIR17HG, CD274, SLC15A1, GOLPH3, FERMT2,
MIR22, TMEM127, HIF1A, ITGB1, CBLL2, RAB38, KMT2D, KRT7, MTOR, MIR646, HSPB3, HMGB1, TGM2, SPOP, SLC6A3, NDUFS1, GREM1, MIR584, MIR9-1, MUL1, SLC39A1, SUPT20H, CDKN1B, STK11, SMIM5,
PRKCZ, MDM2, EPHB2, HSPD1, ELOC, MIR23A, HNF1B, COX5A, SLC49A4, MMP9, MIR590, LGALS1, MCC, ATP6V1G3, CALM2, MB, L1CAM, ITGA5, MXI1, ERBB2, ATP1B1, ECT2, BRK1, YBX3, PACRG,
PDGFRB, PRAME, FN1, CAPG, EPHA2, FLCN, ROS1, MVD, FSD1L, GATA1, MCTS1, S100A12, VMO1, ACO1, PIK3CG, DKK1, NUCLEOLIN, PIN1, APAF1, KCNJ1, MIR184, ABCB1, BMPR1A, ALDH1A1, HARS1,
FBN2, SAV1, BIK, DIO1, ELN, AR, EIF4EBP1, ZNF536, BIRC7, SLC16A1, NOTCH1, CP, PAX8, KDR, SART1, CDK6, GSTK1, HNRNPA1, PAX2, KCNMA1, PPARG, CRPPA, NNMT, AHR, ALAD,
C19orf48P, ANGPTL4, SLC43A2, POFUT4, TEK, ITPR2, CSF2, GNAS, HLA-G, IGFBP3, CA9, ANGPT2, SUSD2, BTG2, SESN2, PPARGC1A, CRABP1, MITF, PVALB, CTSD, RWDD3, MIR141, SMARCA2, SGK1, MAP1LC3A,
CDH1, EGFR, WT1, BAP1, PTGS2, SOCS3, PANDAR, SCD, CRYAB, FPGT, GATA5, ROR2, AKAP13, GJB1, BCL2L2, CTSB, SERPINE1, CXCL14, ABCG2, RASSF6, HTC2, YIPF3, NFKB1, WWC1, MAP2K7,
BHLHE40, SIGLEC8, MAPK3, PIDD1, SULF2, MIR28, ELF3, CDKN1A, WDR20, MAPK1, ANXA2, PDPN, VHL, PNCK, IL4R, MIR10B, ALK, CIITA, HDAC9, UNC5C, SOD2, CASP8, SDHC, CENPX, LOXL2,
RBX1, AMACR, MIR425, RHEBL1, ARID1A, SETD2, KLLN, GSTP1, MIR21, KDM6A, OGG1, BNIP3, MET, SLC7A5, FBP1, SCHIP1, NDUFB6, VIM, AKT1, LDHA, MIR155, KAT2B, MIR124-3, SDHB, BHD,
DOK4, WNK3, TSC2, SMARCA1, WWOX, SFRP1, POMC, SLC12A9, SEMA5B, DNMT1, HSPA9, CASP3, EPAS1, IL13, CHI3L1, PPP1R13B, SPP1, PIK3CB, IFNA1, KRT32, FAM111B, ANXA4, TFE3, TIMP3, NLRP12,
SNORD15A, ACAT1, TBC1D9, MAL2, TNFSF10, LAT2, SATB2, SPAG4, CXCR1, EGR1, TCF7L2, PIK3CD, PRKCE, SNORD35B, RTL10, CRP, MIR204, PFN1, CLDN1, GRB7, RELA, PEBP1, EPOR, EEF2, IL6,
EPB41L3, CAV1, JAK3, GPC3, SPHK1, VBP1, ACHE, MIR19B1, BMP6, MIR29A, SLC16A4, CALM1, PDHB, PMS2, ASPSCR1, IFNA13, CNN2, ORC2, TYMS, MERTK, ASB15, MAML1, DUSP9, TBC1D8, RAP1GAP,
CPQ, CAPRIN1, AGER, YBX1, RPL14, PBRM1, ADM, GADD45G, EDNRB, DCLK3, SLC7A7, LEP, PPBP, MUC4, ATG9B, SNORD14D, EFNA1, S100A6, MYL12B, HAVCR1, DKK2, CMAS, E2F1, KIT, ESM1,
NR1I2, PNKD, MAPK9, EGF, CMA1, TCHP, MIR335, DGCR5, BIRC5, BCHE, CD74, ARC, HLA-C, TIGAR, AXIN1, MCAM, MIR126, PLIN2, SOSTDC1, MIR144, ATG7, MIR107, TSC1, MIR20A, MIR200C,
CD38, THRB, ROR1, VEGFD, LGALS9, HMGN5, MYO3A, ACY1, NR3C1, KLF4, SLC7A6, RBP1, PGK1, NOB1, MAP2K1, BCL2L2-PABPN1, ENPP3, FAAH2, MIR9-3, AP5M1, NAV3, STAT1, MCAT, BCL2, DAPK1,
TGFBR3, PROM1, IL6R, BSG, EGLN1, PRDX3, DKK3, LARGE2, DNHD1, GPX3, TNFRSF1B, GSTT1, HAVCR2, CRB3, FSD1, DCLK1, UBE3C, GRHL2, TGFBR1, ANGPT1, ERN1, EPO, CD27, SPINT2, CILK1,
RASSF1, MIR195, SDHD, TBP, PDCD1
